Organism: Canis lupus familiaris
Source: Gene Ontology annotations
Aspect: biological process
Evidence codes: IBA biological aspect of ancestor; IEA electronic annotation

Genes annotated directly (1):
- LAMA1 (laminin subunit alpha 1): involved in, IBA; IEA

Genes annotated directly: involved in, IEA (10):
COL4A1, EFNB2, FOXN1, GDF2, LOX, RASA1, SERPINF2, SYK, TGFBR2, THBS1

Further genes annotated to more specific terms (158):
A0A8I3RUT4, ACKR3, ACVRL1, ADGRA2, ADIPOR2, ADM2, ADTRP, AMOT, AMOTL1, AMOTL2, ANGPT1, ANGPT2, ANGPTL3, APOLD1, BCAM, BMP4, BMPER, BMPR1A, BMPR2, C1GALT1, CALCRL, CALD1, CCM2, CCM2L, CD34,
CD93, CDH13, CDH5, CHRD, COL18A1, CRIPTO, CUL7, DLL4, E2F7, E2F8, EDN1, EDNRA, EFEMP2, EGF, EGFL7, EGR3, EHD4, EIF2AK3, ENG, EPAS1, EPHA2, EPHB1, EPHB2, EPHB3, EPHB4,
ESM1, FBN1, FLT1, FLT4, FOXF1, FOXH1, FZD4, GATA2, GJA5, GLMN, GNAI2, GPLD1, GREM1, HAS2, HEY1, HEY2, HOXA1, HOXA3, HOXA7, HOXB13, HPSE, ITGA2B, ITGA5, ITGAV, ITGB1BP1,
ITGB8, JAG1, JAM3, JMJD6, KDR, LEP, LEPR, LOC100856339, LOC111092907, LOC111093726, LOC609557, LOC609612, LRP5, MCAM, MED1, MEIS1, MIA3, MICALL1, MINAR2, MMRN2, MYH9, MYLK, NAXE, NDNF, NOG,
NOTCH1, NOTCH2, NPPC, NPR2, NRARP, NRCAM, NRP1, NRP2, NUCLEOLIN, PACSIN2, PAXIP1, PDCL3, PDGFA, PDGFRA, PDGFRB, PGF, PKD2, PKNOX1, PLXND1, PRCP, PROX1, PTK2B, PTPRB, RAMP1, RAMP2,
RASIP1, RECK, RNF213, ROBO4, S1PR1, SAT1, SCG2, SEMA3E, SERPINE1, SFRP2, SLC31A1, SMAD7, SOX17, SOX18, SOX4, SPRED1, SRF, STRA6, TBX2, TBX20, TBX4, TCF21, TEK, TFAP2B, TGFB1,
TGFB2, TGFBI, THY1, TMEM201, VEGFA, VEGFB, VEGFC, VEGFD

GO term: blood vessel morphogenesis
The process in which the anatomical structures of blood vessels are generated and organized. The blood vessel is the vasculature carrying blood.
Identifier: GO:0048514
Parent terms: is a tube morphogenesis; part of blood vessel development
Child terms with annotated genes: angiogenesis (124); vasculogenesis (24); artery morphogenesis (30); venous blood vessel morphogenesis (5); coronary vasculature morphogenesis (3); retinal blood vessel morphogenesis (3); glomerulus vasculature morphogenesis (5); blood vessel lumenization (1)
